Facial wrinkling
Homo sapiens, Human Phenotype Ontology gene annotations

Excessive wrinkling of the skin of the face.

Identifier: HP:0009762
Parent terms: is a Premature skin wrinkling

Genes with this phenotype in their diseases (3):
- MED12 (mediator complex subunit 12): FG syndrome type 1 (ORPHA:93932, occasional); FG syndrome 1 (OMIM:305450)
- CAV1 (caveolin 1): partial lipodystrophy, congenital cataracts, and neurodegeneration syndrome (OMIM:606721, 1/2)
- NAA10 (N-alpha-acetyltransferase 10, NatA catalytic subunit): Ogden syndrome (OMIM:300855)
